Organism: Homo sapiens
Source: Enrichr library DepMap CRISPR GeneDependency CellLines 2023
Set type: genes whose CRISPR knockout reduces the fitness of a cancer cell line
Resource: https://depmap.org/

Genes (326):
DYRK1A, QRSL1, MIX23, INTS15, SPAG5, C17orf58, GLRX5, NRBF2, MRPL28, SUCO, CUL2, ARHGAP27, SLC4A7, NFATC2IP, UQCRQ, STAMBP, RPL41, VEZF1, ZFC3H1, IDH3A, KNTC1, UQCRB, CPNE5, PARL, CEP135,
NDUFB4, RBIS, INTS14, TSEN34, TIMM8A, GPX8, TUBB2B, H2AC21, SLC25A5, COX6B1, YTHDF2, RBM15, CEP170B, CACYBP, SMCHD1, OR10A4, WDTC1, RILP, MRPL22, DNAJB12, DNAJA1, RDM1, MRPL9, MUS81, E2F3,
TRIM46, PGPEP1, HIGD2A, LLPH, STX12, DUXA, ISCA1, CIT, ATP5ME, NFIA, ENSA, CNOT7, NUP58, ZC3H3, MYBL2, PNPLA6, PTBP1, CAB39, MED7, TRAPPC13, ATP23, NPEPPS, CTDNEP1, PYM1, SLC4A5,
NDUFAF4, SLC44A3, ALG10B, AGAP9, ATXN10, RFK, LARS2, C9orf78, RING1, WAPL, PGP, MARCHF5, COPS9, CCDC51, RBM10, MT1G, RCC1L, NME2, CSH2, ATP5PO, KIF14, VTI1B, POC1A, NAMPT, MRPL14,
FBLIM1, NASP, ZNF730, IMMT, COXFA4, NAF1, FAM50A, MRPL47, GOLGA8R, CELF1, SHLD2, LENG1, MRPS15, SLC35A1, CENPX, AIFM1, KRTAP9-6, EPC2, GJA3, SLX4, DMRTB1, TPRKB, RNF168, HAPLN2, PIM1,
MRPS26, COX18, YEATS2, MRPS33, METTL1, CTBP2, AP1G2, ATAD5, TRIM9, CTRB2, ATP5MC1, NFYA, MAST2, E2F1, ATP5MG, RBSN, HYCC2, UBE2Q1, GOLGA6L6, TIPRL, LENG8, NSMCE2, WDR73, TADA2A, METTL17,
NDUFA13, NSMCE4A, SP2, C18ORF21, DEFB129, SSBP3, TOR2A, ZDHHC11, SRRD, SLC30A9, SAFB, TAF13, TRIR, EEFSEC, FAM168A, RPUSD4, COA3, GGTLC1, SLC2A1, COQ2, LST1, TCERG1, KCNJ9, SIX1, TRAPPC2L,
GGCX, RRP36, PSTK, CKS2, ARMC5, CS, LARP1, FASTKD5, OR4C46, DTD1, COX10, MRPL2, MIMS1, SEPHS2, H2AC25, THRAP3, GFM1, CAND1, PRRC2A, MBTPS2, ICE2, PNISR, TRNAU1AP, NIPBL, NAA35,
MRPL17, GCSH, UBE2V1, ZNF658, PTTG1, ZRANB2, OR6C6, NDUFS1, TOX4, HNRNPUL2, KIFBP, MRPS27, KCNA3, ATP5PF, EIF5B, P2RX2, NDUFA6, COA5, RFWD3, MXRA7, GPI, MRPL42, NDUFV1, MRPS25, MGAT1,
NXT1, H2BC26, FANCM, SLC3A2, CHD8, IPPK, LRRC37A3, KRTAP5-3, SVBP, RNF146, RARS2, COG4, ASCC3, ASPM, OR4N2, DNLZ, MLX, IGFBP4, GSDMA, CCDC12, LCE3A, LIMD2, NKAPD1, CWC25, SDHA,
CTAGE9, SDHAF1, CHTF8, IMPDH2, DMRTA2, RAC3, MRPS28, COX6C, YME1L1, PIK3CA, RNF40, DCTN1, MCMBP, ZNF91, IL12RB2, BRCA1, CCDC43, TUBD1, ORC3, DNAJC19, ABRAXAS1, EAF1, ARHGEF5, COIL, RPRD2,
RHBDF1, C1orf122, GOLGA6B, CEP55, KMT2A, CCNB1IP1, NACA2, LRRC45, PRDM10, TMEM167A, MRPS2, MRPL19, AURKAIP1, MRPL23, BNIP3, BCL11B, MIB1, SLC39A10, BRCA2, SINHCAF, MRPL15, EIF3L, GZMH, UPF3A, POLR3GL,
OR4K1, CLPB, MRPL50, C1QBP, PDCD6IP, NDUFAF7, PRPF39, OR5B3, UBA6, MRPL16, KPNA2, COX5B, OLA1, CLK2, PTDSS1, NDUFB5, GON4L, AMY2A, ELOF1, ADAM11, TRMT10C, BET1, EPOP, DCAF15, NEUROD1,
TACC3

Gene set: NCI-H1694
